microRNA set: Chronic Alcohol-Induced Alveolar Macrophage Dysfunction
Species: Homo sapiens
Database: miEAA, HMDD precursor

microRNAs (2):
- hsa-mir-301a
- hsa-mir-130a
